# negative regulation of erythrocyte differentiation

Organism: Mus musculus
Source: miEAA, miRPathDB GO Biological process mature

microRNAs (1):
mmu-miR-3078-5p
